Organism: Danio rerio
Source: ZFIN single-gene phenotypes, by affected structure or process
Aspect: zebrafish anatomy

Genes whose perturbation gives this phenotype (12):
- nedd8 (NEDD8 ubiquitin like modifier): (increased amount) nedd8<ihb1227/ihb1227> ZDB-PUB-201002-170
- dmrt1 (doublesex and mab-3 related transcription factor 1): (present) dmrt1<ihb399/ihb399> (AB) ZDB-PUB-170913-7; (present) dmrt1<ihb400/ihb400> (AB) ZDB-PUB-170913-7
- dio2 (iodothyronine deiodinase 2): (increased amount) dio2<lv1/lv1> ZDB-PUB-190301-9
- dchs1b (dachsous cadherin-related 1b): (microtubule decreased amount) dchs1b<fh275/fh275> ZDB-PUB-150711-1
- hwa (huluwa): (mitochondrial cloud absent) hwa<tsu01sm> ZDB-PUB-181127-52
- epg5 (ectopic P-granules 5 autophagy tethering factor): (increased amount) epg5<ia31/ia31> ZDB-PUB-190227-20
- gsdf (gonadal somatic cell derived factor): (increased amount) gsdf<b1279/b1279> ZDB-PUB-170901-4
- macf1a (microtubule actin crosslinking factor 1a): (cell cortex absent) macf1a<sa12708/+>; macf1a<p2CH1CH2/+> ZDB-PUB-170908-3; (cell cortex absent) macf1a<p6cv/p6cv> ZDB-PUB-170908-3; (cell cortex absent) macf1a<sa12708/+>; macf1a<p1CH1/+> ZDB-PUB-170908-3; 39 more
- grip2a (glutamate receptor interacting protein 2a): (pole plasm increased distribution) grip2a<p06ucal> ZDB-PUB-160217-1
- buc (bucky ball): (symmetry) buc<p106re/p106re> ZDB-PUB-090309-1; (physical object quality) buc<p106re/p106re> ZDB-PUB-090309-1; (mitochondrial cloud absent) buc<p106re/p106re> ZDB-PUB-150706-3; 3 more
- slc39a11 (solute carrier family 39, member 11): (decreased ratio ovary) slc39a11<zju41/zju41> ZDB-PUB-240808-10
- ddx5 (DEAD-box helicase 5): (increased amount) ddx5<uy210/uy210> ZDB-PUB-200904-3

Phenotype: oocyte stage I
Oocyte part of stage I ovarian follicle. Stage I oocytes are basophilic, and have relatively large nuclei.
Identifier: ZFA:0001567
Synonyms: oocytes stage I; primary oocyte; Stage 1 oocyte
Parent terms: is a oocyte; part of ovarian follicle stage I
